angiopoietin
Homo sapiens, Harmonizome dataset GeneRIF Biological Term Annotations

Set type: biological term
Association: gene-biological term associations from literature-supported statements describing functions of genes
Measurement: association by literature curation

Genes (20):
ANGPTL1, VEGFA, STC2, FOXC2, ANGPT1, ANGPTL4, BIRC5, F2R, DIAPH1, KLF2, TNFSF12, RPS6KA5, AKT1, APEX1, TIE1, STC1, ANGPT2, TEK, HIF1A, DOK2
